mesonephric tubule of male
Mus musculus, Alliance of Genome Resources curated wild-type expression

Identifier: EMAPA:29148
Parent terms: is a mesonephric tubule; part of mesonephros of male
Child terms with annotated genes: cranial mesonephric tubule of male (18); caudal mesonephric tubule of male (9)
Aspect: anatomical structure

Genes expressed here (105):
- Lfng (LFNG O-fucosylpeptide 3-beta-N-acetylglucosaminyltransferase): (TS22, RNA in situ) PMID:18801836; (TS21, RNA in situ) PMID:18801836
- Spint2 (serine protease inhibitor, Kunitz type 2): (TS20, RNA in situ) PMID:17452023; (TS20, RNA in situ)
- Exo1 (exonuclease 1): (TS21, RNA in situ)
- Crim1 (cysteine rich transmembrane BMP regulator 1): (TS22, RNA in situ) PMID:11084657
- Myo15b (myosin XVB): (TS21, RNA in situ) PMID:21491542; (TS21, RNA in situ)
- Nabp1 (nucleic acid binding protein 1): (TS21, RNA in situ)
- Mrpl52 (mitochondrial ribosomal protein L52): (TS21, RNA in situ)
- Entpd5 (ectonucleoside triphosphate diphosphohydrolase 5): (TS21, RNA in situ); (TS21, RNA in situ) PMID:21491542; 1 more
- Itga4 (integrin alpha 4): (TS21, RNA in situ) PMID:21491542; (TS21, RNA in situ); 1 more
- Gria4 (glutamate receptor, ionotropic, AMPA4 (alpha 4)): (TS21, RNA in situ)
- Pepd (peptidase D): (TS21, RNA in situ) PMID:21491542; (TS20, RNA in situ)
- Pax2 (paired box 2): (TS21, immunohistochemistry) PMID:29100091
- Tmem147 (transmembrane protein 147): (TS21, RNA in situ) PMID:21491542; (TS21, RNA in situ); 1 more
- Usp9x (ubiquitin specific peptidase 9, X chromosome): (TS21, RNA in situ); (TS21, RNA in situ) PMID:21491542; 1 more
- Esr1 (estrogen receptor 1 (alpha)): (TS20, immunohistochemistry) PMID:37335379; (TS23, immunohistochemistry) PMID:37335379
- Cdkn1a (cyclin dependent kinase inhibitor 1A): (TS21, RNA in situ)
- Lims1 (LIM and senescent cell antigen-like domains 1): (TS20, RNA in situ)
- Ncbp2 (nuclear cap binding protein subunit 2): (TS20, RNA in situ)
- Cdh1 (cadherin 1): (TS22, immunohistochemistry) PMID:10395010; (TS21, immunohistochemistry) PMID:8955792
- Cthrc1 (collagen triple helix repeat containing 1): (TS20, RNA in situ); (TS20, RNA in situ) PMID:21491542
- Gpd1 (glycerol-3-phosphate dehydrogenase 1 (soluble)): (TS21, RNA in situ) PMID:21491542; (TS21, RNA in situ)
- Lama1 (laminin, alpha 1): (TS20, RNA in situ) PMID:21491542; (TS20, RNA in situ); 1 more
- Rhoa (ras homolog family member A): (TS20, RNA in situ) PMID:21491542; (TS20, RNA in situ); 1 more
- Ctxn3 (cortexin 3): (TS20, RNA in situ) PMID:21491542; (TS20, RNA in situ)
- Cltrn (collectrin, amino acid transport regulator): (TS21, RNA in situ)
- Slc6a20b (solute carrier family 6 (neurotransmitter transporter), member 20B): (TS21, RNA in situ) PMID:21491542; (TS21, RNA in situ)
- Slc18a1 (solute carrier family 18 (vesicular monoamine), member 1): (TS21, RNA in situ) PMID:21491542; (TS21, RNA in situ)
- Adam12 (ADAM metallopeptidase domain 12): (TS21, RNA in situ); (TS21, RNA in situ) PMID:21491542
- Spdya (speedy/RINGO cell cycle regulator family, member A): (TS21, RNA in situ) PMID:21491542; (TS21, RNA in situ)
- Nts (neurotensin): (TS21, RNA in situ)
- Cd24a (CD24a antigen): (TS21, RNA in situ); (TS21, RNA in situ) PMID:21491542
- Vip (vasoactive intestinal polypeptide): (TS21, RNA in situ) PMID:21491542; (TS21, RNA in situ)
- Smoc2 (SPARC related modular calcium binding 2): (TS21, RNA in situ); (TS21, RNA in situ) PMID:21491542
- Dag1 (dystroglycan 1): (TS20, RNA in situ)
- Col18a1 (collagen, type XVIII, alpha 1): (TS20, RNA in situ)
- Aadac (arylacetamide deacetylase): (TS21, RNA in situ); (TS21, RNA in situ) PMID:21491542; 1 more
- Pmaip1 (phorbol-12-myristate-13-acetate-induced protein 1): (TS21, RNA in situ) PMID:21491542; (TS21, RNA in situ) PMID:19334288; 1 more
- Igfbp2 (insulin-like growth factor binding protein 2): (TS21, RNA in situ)
- Fbp1 (fructose bisphosphatase 1): (TS21, RNA in situ); (TS21, RNA in situ) PMID:21491542; 1 more
- Sox17 (SRY (sex determining region Y)-box 17): (TS21, RNA in situ); (TS21, RNA in situ) PMID:19334288
- Plppr4 (phospholipid phosphatase related 4): (TS21, RNA in situ)
- Sema5a (sema domain, seven thrombospondin repeats (type 1 and type 1-like), transmembrane domain (TM) and short cytoplasmic domain, (semaphorin) 5A): (TS21, RNA in situ)
- Itgb8 (integrin beta 8): (TS21, RNA in situ) PMID:21491542; (TS21, RNA in situ)
- Tcn2 (transcobalamin 2): (TS21, RNA in situ); (TS21, RNA in situ) PMID:19334288; 1 more
- Ofd1 (OFD1, centriole and centriolar satellite protein): (TS21, RNA in situ)
- 4933409K07Rik (RIKEN cDNA 4933409K07 gene): (TS21, RNA in situ)
- Map1b (microtubule-associated protein 1B): (TS21, RNA in situ) PMID:21491542; (TS21, RNA in situ)
- Lamb1 (laminin B1): (TS20, RNA in situ) PMID:17452023; (TS20, RNA in situ); 2 more
- Nphp1 (nephronophthisis 1 (juvenile) homolog (human)): (TS21, RNA in situ); (TS21, RNA in situ) PMID:19334288
- Ide (insulin degrading enzyme): (TS21, RNA in situ); (TS21, RNA in situ) PMID:21491542
- Ndufa11 (NADH:ubiquinone oxidoreductase subunit A11): (TS21, RNA in situ)
- Clp1 (CLP1, cleavage and polyadenylation factor I subunit): (TS20, RNA in situ); (TS20, RNA in situ) PMID:21491542
- Meiob (meiosis specific with OB domains): (TS21, RNA in situ)
- Enpep (glutamyl aminopeptidase): (TS21, RNA in situ) PMID:21491542; (TS21, RNA in situ)
- Lhx1 (LIM homeobox protein 1): (TS20, RNA in situ); (TS20, RNA in situ) PMID:21491542; 1 more
- Acaa1b (acetyl-Coenzyme A acyltransferase 1B): (TS21, RNA in situ) PMID:21491542; (TS21, RNA in situ)
- Casq2 (calsequestrin 2): (TS21, RNA in situ) PMID:21491542; (TS21, RNA in situ); 1 more
- Aff3 (AF4/FMR2 family, member 3): (TS21, RNA in situ)
- Spry2 (sprouty RTK signaling antagonist 2): (TS21, RNA in situ)
- Col4a1 (collagen, type IV, alpha 1): (TS23, immunohistochemistry) PMID:37335379
- Igfbp7 (insulin-like growth factor binding protein 7): (TS21, RNA in situ); (TS21, RNA in situ) PMID:19334288
- Unc5cl (unc-5 family C-terminal like): (TS21, RNA in situ); (TS21, RNA in situ) PMID:21491542; 1 more
- Iqgap2 (IQ motif containing GTPase activating protein 2): (TS21, RNA in situ)
- Csrp1 (cysteine and glycine-rich protein 1): (TS21, RNA in situ)
- Alas1 (aminolevulinic acid synthase 1): (TS21, RNA in situ)
- Edf1 (endothelial differentiation-related factor 1): (TS21, RNA in situ)
- Slc9a2 (solute carrier family 9 (sodium/hydrogen exchanger), member 2): (TS21, RNA in situ); (TS21, RNA in situ) PMID:21491542
- Scnn1b (sodium channel, nonvoltage-gated 1 beta): (TS21, RNA in situ) PMID:21491542; (TS21, RNA in situ)
- C1qa (complement component 1, q subcomponent, alpha polypeptide): (TS20, RNA in situ)
- Pgr (progesterone receptor): (TS23, immunohistochemistry) PMID:37335379
- Slc27a2 (solute carrier family 27 (fatty acid transporter), member 2): (TS21, RNA in situ) PMID:21491542; (TS21, RNA in situ)
- Pid1 (phosphotyrosine interaction domain containing 1): (TS21, RNA in situ)
- Kcnj8 (potassium inwardly-rectifying channel, subfamily J, member 8): (TS21, RNA in situ)
- Enc1 (ectodermal-neural cortex 1): (TS21, RNA in situ)
- Prss23 (serine protease 23): (TS21, RNA in situ)
- Notch3 (notch 3): (TS21, RNA in situ) PMID:18801836
- Cep83 (centrosomal protein 83): (TS21, RNA in situ)
- Pttg1 (pituitary tumor-transforming gene 1): (TS22, RNA in situ)
- Uchl1 (ubiquitin carboxy-terminal hydrolase L1): (TS22, immunohistochemistry) PMID:14562616
- Gap43 (growth associated protein 43): (TS21, RNA in situ) PMID:21491542; (TS21, RNA in situ)
- Ddt (D-dopachrome tautomerase): (TS21, RNA in situ)
- Mbtps1 (membrane-bound transcription factor peptidase, site 1): (TS21, RNA in situ)
- Kif5c (kinesin family member 5C): (TS21, RNA in situ)
- Ascl1 (achaete-scute family bHLH transcription factor 1): (TS21, RNA in situ); (TS21, RNA in situ) PMID:21491542
- Ncam1 (neural cell adhesion molecule 1): (TS21, immunohistochemistry) PMID:8792212
- Pdgfa (platelet derived growth factor, alpha): (TS21, RNA in situ)
- Cpb2 (carboxypeptidase B2): (TS21, RNA in situ); (TS21, RNA in situ) PMID:21491542; 1 more
- Cdh3 (cadherin 3): (TS22, immunohistochemistry) PMID:8955792; (TS20, immunohistochemistry) PMID:8955792
- Cd99l2 (CD99 antigen-like 2): (TS21, RNA in situ)
- Notch2 (notch 2): (TS21, RNA in situ) PMID:18801836
- Slc3a1 (solute carrier family 3, member 1): (TS21, RNA in situ); (TS21, RNA in situ) PMID:21491542
- Dnajc15 (DnaJ heat shock protein family (Hsp40) member C15): (TS21, RNA in situ); (TS21, RNA in situ) PMID:19334288
- Atp5mc1 (ATP synthase membrane subunit c locus 1): (TS21, RNA in situ)
- Egr1 (early growth response 1): (TS21, RNA in situ)
- Calcb (calcitonin-related polypeptide, beta): (TS21, RNA in situ)
- Npnt (nephronectin): (TS20, RNA in situ) PMID:21491542; (TS20, RNA in situ)
- Lhfpl3 (lipoma HMGIC fusion partner-like 3): (TS21, RNA in situ); (TS21, RNA in situ) PMID:21491542
- Fbn2 (fibrillin 2): (TS20, RNA in situ)
- Wnt7b (WNT family member 7B): (TS20, RNA in situ); (TS20, RNA in situ) PMID:17452023; 1 more
- Shh (sonic hedgehog signaling molecule): (TS20, RNA in situ) PMID:17452023; (TS20, RNA in situ)
- Egfl6 (EGF-like-domain, multiple 6): (TS21, RNA in situ)
- Ar (androgen receptor): (TS23, immunohistochemistry) PMID:37335379; (TS20, immunohistochemistry) PMID:37335379
- Dkk1 (dickkopf WNT signaling pathway inhibitor 1): (TS20, RNA in situ) PMID:21654186; (TS21, RNA in situ) PMID:19334288; 2 more
- Tgfbr1 (transforming growth factor, beta receptor I): (TS21, RNA in situ); (TS21, RNA in situ) PMID:21491542
- Mmrn1 (multimerin 1): (TS21, RNA in situ)

Further genes annotated to more specific terms (5):
Ano1 Axin2 Cdh4 Fgf15 Gja1
